posterior ectoderm
Drosophila melanogaster, Alliance of Genome Resources curated wild-type expression

Region of the ectoderm found posterior to the dorsal, lateral and ventral regions of the ectoderm and anterior to the posterior endoderm (Stathopoulos and Newcomb, 2020). It forms the hindgut (Stathopoulos and Newcomb, 2020).

Identifier: FBbt:00000122
Synonyms: proctodeal ring
Parent terms: is a developing embryonic structure; part of trunk ectoderm
Child terms with annotated genes: inclusive hindgut primordium (308)
Further genes annotated only to more specific terms: 307

Genes expressed here (4):
- Kr (Kruppel): (embryonic stage 10, in situ reporter) PMID:10704882; (embryonic stage 9, in situ reporter) PMID:10704882; 2 more
- Pvf1 (PDGF- and VEGF-related factor 1): (embryonic stage 11, RNA in situ) PMID:11955438; (embryonic stage, RNA in situ) PMID:16651377; 6 more
- Pvf2 (PDGF- and VEGF-related factor 2): (embryonic stage 9, RNA in situ) PMID:11955438; (embryonic stage 10, RNA in situ) PMID:11955438; 1 more
- Pvf3 (PDGF- and VEGF-related factor 3): (embryonic stage 11, RNA in situ) PMID:11955438; (embryonic stage 10, RNA in situ) PMID:11955438; 1 more
